keratan sulfate biosynthetic process
Homo sapiens, Harmonizome dataset GO Biological Process Annotations 2015

The chemical reactions and pathways resulting in the formation of keratan sulfate, a glycosaminoglycan with repeat units consisting of beta-1,4-linked D-galactopyranosyl-beta-(1,4)-N-acetyl-D-glucosamine 6-sulfate and with variable amounts of fucose, sialic acid and mannose units; keratan sulfate chains are covalently linked by a glycosidic attachment through the trisaccharide galactosyl-galactosyl-xylose to peptidyl-threonine or serine residues. (Gene Ontology, GO_0018146)

Link: http://amigo.geneontology.org/amigo/term/GO:0018146
Set type: biological process

Genes (27):
- B3GNT1
- B3GNT2 (UDP-GlcNAc:betaGal beta-1,3-N-acetylglucosaminyltransferase 2)
- B3GNT3 (UDP-GlcNAc:betaGal beta-1,3-N-acetylglucosaminyltransferase 3)
- B3GNT4 (UDP-GlcNAc:betaGal beta-1,3-N-acetylglucosaminyltransferase 4)
- B3GNT7 (UDP-GlcNAc:betaGal beta-1,3-N-acetylglucosaminyltransferase 7)
- B4GALT1 (beta-1,4-galactosyltransferase 1)
- B4GALT2 (beta-1,4-galactosyltransferase 2)
- B4GALT3 (beta-1,4-galactosyltransferase 3)
- B4GALT4 (beta-1,4-galactosyltransferase 4)
- B4GALT5 (beta-1,4-galactosyltransferase 5)
- B4GALT6 (beta-1,4-galactosyltransferase 6)
- CHST1 (carbohydrate sulfotransferase 1)
- CHST2 (carbohydrate sulfotransferase 2)
- CHST5 (carbohydrate sulfotransferase 5)
- CHST6 (carbohydrate sulfotransferase 6)
- FMOD (fibromodulin)
- KERA (keratocan)
- LUM (lumican)
- OGN (osteoglycin)
- OMD (osteomodulin)
- PRELP (proline and arginine rich end leucine rich repeat protein)
- SLC35D2 (solute carrier family 35 member D2)
- ST3GAL1 (ST3 beta-galactoside alpha-2,3-sialyltransferase 1)
- ST3GAL2 (ST3 beta-galactoside alpha-2,3-sialyltransferase 2)
- ST3GAL3 (ST3 beta-galactoside alpha-2,3-sialyltransferase 3)
- ST3GAL4 (ST3 beta-galactoside alpha-2,3-sialyltransferase 4)
- ST3GAL6 (ST3 beta-galactoside alpha-2,3-sialyltransferase 6)
